GO term: negative regulation of intracellular estrogen receptor signaling pathway
Species: Bos taurus
Database: Gene Ontology annotations
Description: Any process that stops, prevents, or reduces the frequency, rate or extent of the activity of an intracellular estrogen receptor signaling pathway.
Identifier: GO:0033147
Synonyms: negative regulation of estrogen receptor signalling pathway
Parent terms: is a negative regulation of intracellular steroid hormone receptor signaling pathway; is a regulation of intracellular estrogen receptor signaling pathway
Regulates: negatively regulates estrogen receptor signaling pathway
Aspect: biological process
Evidence codes: IBA biological aspect of ancestor; IEA electronic annotation; ISS sequence or structural similarity

Genes annotated directly (4):
- ZNF366 (zinc finger protein 366): involved in, IBA; IEA
- CNOT9 (CCR4-NOT transcription complex subunit 9): involved in, ISS
- KANK2 (KN motif and ankyrin repeat domains 2): involved in, ISS; IBA; IEA
- STRN3 (striatin 3): involved in, IBA

Genes annotated directly: involved in, IEA (5):
- BRCA1 (BRCA1 DNA repair associated)
- CDK12 (cyclin dependent kinase 12)
- CNOT1 (CCR4-NOT transcription complex subunit 1)
- CNOT2 (CCR4-NOT transcription complex subunit 2)
- TP63 (tumor protein p63)
